Organism: Rattus norvegicus
Source: Rat Genome Database disease ontology annotations
Evidence codes: ISO sequence orthology

Genes annotated directly (27):
- Abo (ABO, alpha 1-3-N-acetylgalactosaminyltransferase and alpha 1-3-galactosyltransferase): susceptibility, ISO PMID:15735796
- Ace (angiotensin I converting enzyme): susceptibility, ISO PMID:10937809
- B3gat2 (beta-1,3-glucuronyltransferase 2): ISO PMID:28011674
- Cd46 (CD46 molecule): severity, ISO PMID:25684211
- F2 (coagulation factor II, thrombin): ISO from CTD PMID:12411922; ISO PMID:21464402; ISO PMID:25665832
- F5 (coagulation factor V): ISO PMID:25665832; ISO from CTD PMID:7500743 | disease progression, ISO PMID:26245493
- Fga (fibrinogen alpha chain): ISO from CTD PMID:16362348
- Fto (FTO, alpha-ketoglutarate dependent dioxygenase): ISO PMID:28528403 | sexual dimorphism, ISO PMID:29325734
- Gp6 (glycoprotein 6): ISO PMID:19278955; ISO PMID:22821001
- Habp2 (hyaluronan binding protein 2): ISO from ClinVar PMID:25741868 | disease progression, ISO PMID:22421107
- Kng1 (kininogen 1): ISO PMID:25472531
- Kng2 (kininogen 2): ISO PMID:25472531
- Ltc4s (leukotriene C4 synthase): ISO PMID:20456754
- mt-Co3 (cytochrome c oxidase III, mitochondrial): ISO from ClinVar PMID:25741868
- mt-Nd4 (NADH dehydrogenase 4, mitochondrial): ISO from ClinVar PMID:25741868
- Mthfr (methylenetetrahydrofolate reductase): ISO PMID:25207100
- Plat (plasminogen activator, tissue type): ISO from CTD PMID:16167916
- Proc (protein C, inactivator of coagulation factors Va and VIIIa): ISO PMID:11434940; ISO from CTD PMID:21445774; ISO PMID:24162787; 1 more
- Pros1 (protein S): ISO PMID:11434940; ISO from ClinVar PMID:25741868; ISO PMID:26466767
- Selp (selectin P): ISO PMID:21412059
- Serpinc1 (serpin family C member 1): ISO from CTD PMID:453287
- Serpind1 (serpin family D member 1): ISO from CTD PMID:1831893
- Serpine1 (serpin family E member 1): susceptibility, ISO PMID:17549286
- Tfpi (tissue factor pathway inhibitor): ISO PMID:14691572
- Tnf (tumor necrosis factor): ISO from CTD PMID:22473048
- Vwf (von Willebrand factor): ISO PMID:22295953
- Zfpm2 (zinc finger protein, multitype 2): susceptibility, ISO PMID:28373160

Shown not to apply (2):
- Gp6 : no association, ISO PMID:23150947
- Mthfr : no association, ISO PMID:25207100

Further genes annotated to more specific terms (1):
- F7 (coagulation factor VII)

Disease: Venous Thromboembolism
Obstruction of a vein or VEINS (embolism) by a blood clot (THROMBUS) in the blood stream.
Identifier: DOID:9003505
Synonyms: VTE
Parent terms: is a Thromboembolism
Child terms with annotated genes: Portal Vein Obstruction (1)
